Polydactyly preaxial type 1
Homo sapiens, DisGeNET, all sources

UMLS: C1395852
Class: Congenital Abnormality

Score 0.3 or more (1):
GLI1

Score 0.1 to 0.3 (45):
- GLI3 (GLI family zinc finger 3)
- SALL4 (spalt like transcription factor 4)
- CHN1 (chimerin 1)
- GJA1 (gap junction protein alpha 1)
- HOXD13 (homeobox D13)
- LETM1 (leucine zipper and EF-hand containing transmembrane protein 1)
- NEK1 (NIMA related kinase 1)
- SALL1 (spalt like transcription factor 1)
- SHH (sonic hedgehog signaling molecule)
- SMO (smoothened, frizzled class receptor)
- TFAP2A (transcription factor AP-2 alpha)
- NSD2 (nuclear receptor binding SET domain protein 2)
- NELFA (negative elongation factor complex member A)
- OFD1 (OFD1 centriole and centriolar satellite protein)
- EFTUD2 (elongation factor Tu GTP binding domain containing 2)
- MAFB (MAF bZIP transcription factor B)
- PHF8 (PHD finger protein 8)
- RPGRIP1L (RPGRIP1 like)
- TCTN3 (tectonic family member 3)
- B9D1 (B9 domain containing 1)
- WDPCP (WD repeat containing planar cell polarity effector)
- TMEM216 (transmembrane protein 216)
- DACT1 (dishevelled binding antagonist of beta catenin 1)
- MKS1 (MKS transition zone complex subunit 1)
- DYNC2I1 (dynein 2 intermediate chain 1)
- CEP55 (centrosomal protein 55)
- RPGRIP1 (RPGR interacting protein 1)
- WDR35 (WD repeat domain 35)
- CC2D2A (coiled-coil and C2 domain containing 2A)
- IFT80 (intraflagellar transport 80)
- LMBR1 (limb development membrane protein 1)
- CPLANE1 (ciliogenesis and planar polarity effector complex subunit 1)
- TMEM231 (transmembrane protein 231)
- DYNC2H1 (dynein cytoplasmic 2 heavy chain 1)
- CSPP1 (centrosome and spindle pole associated protein 1)
- TCTN2 (tectonic family member 2)
- CEP290 (centrosomal protein 290)
- B9D2 (B9 domain containing 2)
- TMEM107 (transmembrane protein 107)
- COL25A1 (collagen type XXV alpha 1 chain)
- DYNC2I2 (dynein 2 intermediate chain 2)
- TMEM67 (transmembrane protein 67)
- HYLS1 (HYLS1 centriolar and ciliogenesis associated)
- KIF7 (kinesin family member 7)
- BHLHA9 (basic helix-loop-helix family member a9)

Score below 0.1, mostly text-mined (3):
ALB, OXA1L, RRDX
